Organism: Homo sapiens
Source: Human Phenotype Ontology gene annotations

Genes with this phenotype in their diseases (2):
- RGS9 (regulator of G protein signaling 9): prolonged electroretinal response suppression 1 (OMIM:608415, 5/5)
- RGS9BP (regulator of G protein signaling 9 binding protein): prolonged electroretinal response suppression 2 (OMIM:620344, 4/4)

Further genes annotated to more specific terms (1):
CACNA1F

Phenotype: Difficulty adjusting to changes in luminance
Identifier: HP:0030512
Parent terms: is a Abnormality of vision
Child terms with annotated genes: Difficulty adjusting from light to dark (1)
